# L-TRP-TRP-TRP

Organism: Homo sapiens
Source: DGIdb

Targets (5):
- TAS2R1 (taste 2 receptor member 1): agonist; GuideToPharmacology
- TAS2R46 (taste 2 receptor member 46): agonist; GuideToPharmacology
- TAS2R4 (taste 2 receptor member 4): agonist; GuideToPharmacology
- TAS2R39 (taste 2 receptor member 39): agonist; GuideToPharmacology
- TAS2R14 (taste 2 receptor member 14): agonist; GuideToPharmacology
